Organism: Rattus norvegicus
Source: Rat Genome Database Pathway Ontology annotations
Evidence codes: ISO sequence orthology

Genes annotated directly: ISO from PID (26):
Tyk2, Il6, Il2, Ifng, Il18, Ebi3, Stat1, Jak1, Tnf, Il17a, Il12rb2, Il12a, Gata3, Il1b, Stat3, Tbx21, Jak2, Il12b, Tgfb1, Stat5a, Il27, Il6st, Stat2, Il12rb1, Stat4,
Il27ra

Pathway: interleukin-27 signaling pathway
Interleukin-27, an interleukin-12 family member, it induces various T cell populations to differentiate and stimulates them to produce interleukin-10.
Identifier: PW:0000916
Synonyms: Il-27 signaling pathway
Parent terms: is a interleukin-12 family mediated signaling pathway
